microRNA set: GO0031941 filamentous actin
Species: Homo sapiens
Database: miEAA, miRWalk GO mature

microRNAs (72):
hsa-let-7a-5p, hsa-let-7b-5p, hsa-let-7e-5p, hsa-miR-1-3p, hsa-miR-106b-5p, hsa-miR-10a-5p, hsa-miR-10b-5p, hsa-miR-1180-3p, hsa-miR-122-5p, hsa-miR-1226-3p, hsa-miR-1227-3p, hsa-miR-124-3p, hsa-miR-125a-5p, hsa-miR-128-3p, hsa-miR-1307-3p, hsa-miR-130b-3p, hsa-miR-143-3p, hsa-miR-145-5p, hsa-miR-146a-5p, hsa-miR-149-5p, hsa-miR-155-5p, hsa-miR-15a-5p, hsa-miR-16-5p, hsa-miR-17-5p, hsa-miR-181a-5p,
hsa-miR-181b-5p, hsa-miR-186-5p, hsa-miR-18a-3p, hsa-miR-192-5p, hsa-miR-193b-3p, hsa-miR-197-3p, hsa-miR-19b-3p, hsa-miR-21-5p, hsa-miR-212-3p, hsa-miR-215-5p, hsa-miR-22-3p, hsa-miR-221-3p, hsa-miR-222-3p, hsa-miR-24-3p, hsa-miR-26b-5p, hsa-miR-27a-3p, hsa-miR-28-5p, hsa-miR-296-3p, hsa-miR-30b-5p, hsa-miR-30c-2-3p, hsa-miR-320a-3p, hsa-miR-324-3p, hsa-miR-324-5p, hsa-miR-326, hsa-miR-331-3p,
hsa-miR-335-5p, hsa-miR-342-3p, hsa-miR-34a-5p, hsa-miR-361-5p, hsa-miR-375-3p, hsa-miR-377-3p, hsa-miR-423-3p, hsa-miR-423-5p, hsa-miR-484, hsa-miR-652-3p, hsa-miR-7-5p, hsa-miR-744-5p, hsa-miR-769-3p, hsa-miR-877-3p, hsa-miR-877-5p, hsa-miR-9-5p, hsa-miR-92a-3p, hsa-miR-93-5p, hsa-miR-935, hsa-miR-940, hsa-miR-99b-3p, hsa-miR-99b-5p
